Relations of Homo sapiens CAV3 in MSigDB transcription factor motif sets, through Pathway Commons

CAV3 has its expression controlled by MEF2A; MEIS1; MYOD1; PAX4; REPIN1; TFCP2.